GO term: nuclear periphery
Species: Candida tropicalis MYA-3404
Database: Gene Ontology annotations
Description: The portion of the nuclear lumen proximal to the inner nuclear membrane.
Identifier: GO:0034399
Parent terms: is a cellular anatomical structure; part of nuclear lumen
Aspect: cellular component
Evidence codes: IEA electronic annotation

Genes annotated directly (1):
- MAD2 (spindle checkpoint protein): located in, IEA
